microRNA set: response to other organism
Species: Homo sapiens
Database: miEAA, miRPathDB GO Biological process mature

microRNAs (29):
- hsa-miR-155-5p
- hsa-miR-429
- hsa-miR-34a-5p
- hsa-miR-376c-3p
- hsa-let-7a-5p
- hsa-miR-451a
- hsa-miR-221-3p
- hsa-miR-125b-5p
- hsa-miR-146a-5p
- hsa-miR-223-3p
- hsa-miR-148a-3p
- hsa-miR-200c-3p
- hsa-miR-26a-5p
- hsa-miR-126-3p
- hsa-miR-142-3p
- hsa-miR-143-3p
- hsa-miR-23a-3p
- hsa-miR-4678
- hsa-miR-3675-5p
- hsa-miR-200b-3p
- hsa-miR-29b-3p
- hsa-miR-206
- hsa-miR-29a-3p
- hsa-miR-132-3p
- hsa-miR-130a-3p
- hsa-miR-125a-5p
- hsa-miR-21-5p
- hsa-miR-145-5p
- hsa-miR-138-5p
